Gene list: PMC9637086-41598 2022 23176 MOESM10 ESM.xlsx-Sheet1-Table S6 Number Of Chemical Predicted To Be Active On Olfactory Receptors Based On The External Set Of 69 Chemicals From The DREAM Challenge KCNIP3
Species: Homo sapiens
Database: Enrichr library Rummagene transcription factors
Study: PMC9637086
Set type: gene sets mined from supplementary tables of open-access papers
Resource: https://rummagene.com/

Genes (24):
- OR10G3 (olfactory receptor family 10 subfamily G member 3)
- OR10G4 (olfactory receptor family 10 subfamily G member 4)
- OR10G7 (olfactory receptor family 10 subfamily G member 7)
- OR10G8 (olfactory receptor family 10 subfamily G member 8)
- OR10G9 (olfactory receptor family 10 subfamily G member 9)
- OR1A1 (olfactory receptor family 1 subfamily A member 1)
- OR1A2 (olfactory receptor family 1 subfamily A member 2)
- OR1C1 (olfactory receptor family 1 subfamily C member 1)
- OR1D2 (olfactory receptor family 1 subfamily D member 2)
- OR1D4 (olfactory receptor family 1 subfamily D member 4)
- OR1D5 (olfactory receptor family 1 subfamily D member 5)
- OR2B11 (olfactory receptor family 2 subfamily B member 11)
- OR2C1 (olfactory receptor family 2 subfamily C member 1)
- OR2J1 (olfactory receptor family 2 subfamily J member 1)
- OR2J2 (olfactory receptor family 2 subfamily J member 2)
- OR2J3 (olfactory receptor family 2 subfamily J member 3)
- OR2W1 (olfactory receptor family 2 subfamily W member 1)
- OR4Q3 (olfactory receptor family 4 subfamily Q member 3)
- OR51E1 (olfactory receptor family 51 subfamily E member 1)
- OR52D1 (olfactory receptor family 52 subfamily D member 1)
- OR5AC1 (olfactory receptor family 5 subfamily AC member 1 (gene/pseudogene))
- OR5K1 (olfactory receptor family 5 subfamily K member 1)
- OR5K2 (olfactory receptor family 5 subfamily K member 2)
- OR5P3 (olfactory receptor family 5 subfamily P member 3)
